# MEIS3 (Meis homeobox 3)

Organism: Homo sapiens
Source: ChEA3 tissue library, breast
Content: genes co-expressed with the factor in samples of this tissue

Co-expressed genes (300):
NFATC4, DMPK, PIGQ, SHC2, NOXA1, CROCC, LMF1, CLASRP, TSC2, EVA1B, SIX5, CERCAM, FAAH, CLEC11A, IDUA, NME3, PPP1R37, RHOT2, ATG4B, TELO2, INAFM1, PCED1A, SLC22A17, NKD2, RAB11FIP3,
PTOV1, HDAC7, ROGDI, COQ8B, P4HTM, DPP7, DTX3, ZNF205, SPPL2B, DNM1, RABEP2, PRR36, CPLX1, HDAC10, RAB40C, MED25, MAPT, EVL, MAPK8IP3, PLEKHH3, WDR90, SLC25A29, IFT140, PIP5K1C, SGSM2,
COL6A2, CLCN7, GLIS2, ZNF213, ARFGAP1, MAN2C1, TMEM259, SMARCD3, P3H3, YPEL3, ACAP3, MIB2, LMNTD2, NAPA, DGKQ, APBB3, AKAP8L, SLX1A, LZTS2, GPSM1, SYNGAP1, RHBDF1, CRIP2, GRAMD1A, D2HGDH,
BRF1, WDR6, TCEA2, INO80E, AP1G2, TNFRSF14, MYL5, ANAPC2, CHKB-CPT1B, FHIP2B, PACS2, MMP17, FASTK, AEBP1, UBALD1, ARHGEF25, MICALL2, RUSF1, OGFR, BTBD2, NPDC1, SSBP4, SLC67A1, SNRNP70, MCRIP2,
WASH2P, KDM4B, TP53I13, CPT1B, MGRN1, MXRA8, RCN3, AMDHD2, ADAMTS13, IRF3, RNF31, LTBP3, PLPPR2, EMILIN1, WBP1, DOCK6, CAPN10, COL6A1, CCS, SLC49A3, STX4, NBL1, COL18A1, SCNN1D, DENND6B,
CCDC106, ZBTB48, SH3GLB2, DNASE1L2, PPP1R16A, EPS8L1, GAA, TSPOAP1, CNKSR1, C1orf159, MZF1, WASH3P, BICDL2, FLYWCH1, PIDD1, NISCH, ARHGEF16, E4F1, CACFD1, WDR24, KAT8, TUBGCP6, PPP1R12C, SPATA20, RHPN1,
SNAPC4, GDI1, TLE2, EFEMP2, RTEL1-TNFRSF6B, ENKD1, AC138969.4, B4GALNT4, PNKP, FAAP100, TNK2, ECHDC2, NME4, NPIPA1, PKD1P6, LIME1, PLXNB1, MTA1, KCTD13, TBKBP1, RFNG, GABBR1, TCIRG1, HSF4, ZNF768,
MNMIP1, NEIL1, SYMPK, SIGIRR, MVP, LZTR1, GAK, NUCB1, CISH, SEPTIN5, TMC4, GMPPA, CAMTA2, ZNF467, POLRMT, RING1, HOOK2, CFAP410, LOXL1, ZNF865, MXD4, PILRB, FAM193B, ARVCF, METTL26,
LMF2, SLC38A10, MEGF6, ZDHHC1, TTLL3, CHKB, PDLIM7, TBC1D10B, HAGHL, HDHD3, RASSF7, LRCH4, FAM234A, NCKAP5L, POFUT2, COL1A1, ZNF444, PCOLCE, PTP4A3, MYO15B, TRMT2A, EML3, NECTIN2, PKD1, ZFTRAF1,
OBSL1, INTS11, PRRT2, SCRN2, TRPM4, RP11-514P8.6, TMEM198B, ABHD17A, CTBP1, CTDSP1, TAF1C, TBC1D17, ZNF862, AC093838.4, MMP25, ARMC5, MUM1, VASH1, FKBP8, CIAO3, ADAMTS10, KATNIP, MCF2L, CYBC1, WASH7P,
FGD3, SHARPIN, TAFAZZIN, STK11, HPN, CERS4, ZNF316, RGS11, SACK1E, TMEM175, NFIC, ZNF497, STK25, TYK2, PPP6R2, ZNF692, ARSA, PFKL, MAPK11, C1QTNF5, TLE5, DECR2, ANKRD13D, SPSB3, PAK4,
FBXW5, C1QTNF6, ZC3H3, CCDC74B, KIF12, RABL6, BGN, TNRC18, WDR86, SLC12A9, HEXD, CILP2, SLC2A4RG, UBXN6, METTL25B, CCDC9, CCDC159, SREBF1, SCARF2, PGAP6, SH3GL1P3, FKBP10, BICRA, RP4-800G7.2, SCAMP4
